microRNA set: RP11-661A12.7
Species: Homo sapiens
Database: miEAA, NPInter precursor

microRNAs (1):
- hsa-mir-320a
